GO term: protein localization to extracellular region
Species: Drosophila melanogaster
Database: Gene Ontology annotations
Description: Any process in which a protein is transported from one specific location in the extracellular region to another, or maintained in a specific extracellular location.
Identifier: GO:0071692
Synonyms: protein localisation in extracellular region; protein localization in extracellular region
Parent terms: is a macromolecule localization
Child terms with annotated genes: protein secretion (44); maintenance of protein location in extracellular region (3)
Aspect: biological process
Evidence codes: IMP mutant phenotype

Genes annotated directly (1):
- shf (shifted): involved in, IMP PMID:23154411; IMP PMID:23276604

Further genes annotated to more specific terms (47):
- Atg6 (Autophagy-related 6)
- Bet3 (Blocked early in transport 3)
- boi (brother of ihog)
- CG5021 (uncharacterized protein)
- Crag (Calmodulin-binding protein related to a Rab3 GDP/GTP exchange protein)
- dally (division abnormally delayed)
- deltaCOP (Coat Protein (coatomer) delta)
- dia (diaphanous)
- Doa (Darkener of apricot)
- Ehbp1 (Eps15 homology domain containing protein-binding protein 1)
- eIF3m (eukaryotic translation initiation factor 3 subunit m)
- gammaCOP (Coat Protein (coatomer) gamma)
- garz (gartenzwerg)
- gry (gryzun)
- ihog (interference hedgehog)
- Ir48c (Ionotropic receptor 48c)
- Klp61F (Kinesin-like protein at 61F)
- ksh (kish)
- Madm (MLF1-adaptor molecule)
- Nha2 (Na[+]/H[+] hydrogen antiporter 2)
- por (porcupine)
- pst (pastrel)
- puc (puckered)
- Rab1 (Rab1)
- Rab10 (Rab10)
- Rab2 (Rab2)
- Rab39 (Rab39)
- Rab9Fb (Rab at 9Fb)
- Sec23 (Secretory 23)
- Sec24CD (Secretory 24CD)
- Syt1 (Synaptotagmin 1)
- Syx1A (Syntaxin 1A)
- Tango1 (Transport and Golgi organization 1)
- Tango10 (Transport and Golgi organization 10)
- Tango11 (Transport and Golgi organization 11)
- Tango14 (Transport and Golgi organization 14)
- Tango2 (Transport and Golgi organization 2)
- Tango4 (Transport and Golgi organization 4)
- Tango5 (Transport and Golgi organization 5)
- Tango6 (Transport and Golgi organization 6)
- Tango8 (Transport and Golgi organization 8)
- Tango9 (Transport and Golgi organization 9)
- tbc (trabuco)
- Tpst (Tyrosylprotein sulfotransferase)
- Use1 (Unconventional SNARE in the ER 1)
- wbl (windbeutel)
- wls (wntless)
